Organism: Homo sapiens
Source: DSigDB
Evidence: approved drug, ChEMBL activity

Targets (1):
- KDM4A (lysine demethylase 4A): Potency 89125.1 nM

Compound: Indinavir sulfate
